# negative regulation of protein refolding

Organism: Homo sapiens
Source: Gene Ontology annotations
Aspect: biological process
Evidence codes: IDA direct assay; ISS sequence or structural similarity

Any process that decreases the rate, frequency, or extent of protein refolding. Protein refolding is the process carried out by a cell that restores the biological activity of an unfolded or misfolded protein, using helper proteins such as chaperones.

Genes annotated directly (3):
- BAG5 (BAG cochaperone 5): involved in, ISS PMID:15603737
- HDAC4 (histone deacetylase 4): involved in, IDA PMID:27708256
- SNRNP70 (small nuclear ribonucleoprotein U1 subunit 70): involved in, IDA (has input HSPA8) PMID:25719862

Identifier: GO:0061084
Parent terms: is a regulation of protein refolding; is a negative regulation of protein folding
Regulates: negatively regulates protein refolding
